Human betaherpesvirus 5 interleukin-10 (gene: UL111A)
Homo sapiens, Enrichr library Virus-Host PPI P-HIPSTer 2020

Set type: human proteins that interact, or are predicted to interact, with a virus or viral protein
Resource: http://phipster.org/

Genes (29):
- APP (amyloid beta precursor protein)
- ATM (ATM serine/threonine kinase)
- BAG3 (BAG cochaperone 3)
- CNTF (ciliary neurotrophic factor)
- CTNNB1 (catenin beta 1)
- CUL1 (cullin 1)
- CUL3 (cullin 3)
- EP300 (EP300 lysine acetyltransferase)
- FN1 (fibronectin 1)
- GRB2 (growth factor receptor bound protein 2)
- HSPA4 (heat shock protein family A (Hsp70) member 4)
- HSPA5 (heat shock protein family A (Hsp70) member 5)
- HSPA8 (heat shock protein family A (Hsp70) member 8)
- IFNGR1 (interferon gamma receptor 1)
- IGF1R (insulin like growth factor 1 receptor)
- IL10RA (interleukin 10 receptor subunit alpha)
- IL27RA (interleukin 27 receptor subunit alpha)
- LRRN4CL (LRRN4 C-terminal like)
- NPM1 (nucleophosmin 1)
- PKN3 (protein kinase N3)
- RB1 (RB transcriptional corepressor 1)
- RBL1 (RB transcriptional corepressor like 1)
- RBL2 (RB transcriptional corepressor like 2)
- SPTAN1 (spectrin alpha, non-erythrocytic 1)
- SRC (SRC proto-oncogene, non-receptor tyrosine kinase)
- STAT1 (signal transducer and activator of transcription 1)
- STAT3 (signal transducer and activator of transcription 3)
- TNXB (tenascin XB)
- UBC (ubiquitin C)
